Disease: autosomal recessive spinocerebellar ataxia 16
Species: Saccharomyces cerevisiae S288C
Database: Alliance of Genome Resources disease annotations
Description: An autosomal recessive cerebellar ataxia that is characterized by truncal and limb ataxia resulting in gait instability and that has material basis in homozygous or compound heterozygous mutation in the STUB1 gene on chromosome 16p13.
Identifier: DOID:0080029
Synonyms: SCAR16
Parent terms: is a autosomal recessive cerebellar ataxia
Evidence codes: IEA electronic annotation

Associated genes (1):
- TAH1 (Tah1p): implicated via orthology, IEA based on STUB1 (Hsa), Stub1 (Mmu)
